Organism: Homo sapiens
Source: Enrichr library Jensen DISEASES
Set type: genes associated with a disease
Resource: http://diseases.jensenlab.org/

Genes (28):
WASF2, HTR1B, CCAR1, GATA3, CGA, CLPS, EP300, SMPD1, AMY1C, AMY1A, HTR1A, WASF1, FLNA, DRD4, ALDH2, SCLY, TPH1, SLC6A4, HTR2A, COMT, AMY1B, PIR, OXTR, HTR2C, RTN4,
C6orf15, MAOA, NT5M

Gene list: Personality disorder
